# cGMP catabolic process

Organism: Macaca mulatta
Source: Gene Ontology annotations
Aspect: biological process
Evidence codes: IBA biological aspect of ancestor; IEA electronic annotation; ISS sequence or structural similarity

The chemical reactions and pathways resulting in the breakdown of cyclic GMP, guanosine 3',5'-phosphate.

Genes annotated directly (2):
- PDE9A (phosphodiesterase 9A): involved in, IEA; IBA
- PDE2A3: involved in, ISS

Identifier: GO:0046069
Synonyms: cGMP breakdown; cGMP catabolism; cGMP degradation
Parent terms: is a purine ribonucleotide catabolic process; is a cyclic nucleotide catabolic process; is a cGMP metabolic process
